# gga-miR-6603-3p

Organism: Gallus gallus
Source: miRDB v6.0
Method: targets predicted by MirTarget, scored from 50 to 100; a score above 80 is most likely real

Predicted targets, score 80 to 90 (46):
- FAM126B (family with sequence similarity 126 member B)
- NOS1AP (nitric oxide synthase 1 adaptor protein)
- GSPT2 (G1 to S phase transition 2)
- TOP1 (DNA topoisomerase I)
- LOC769000 (mothers against decapentaplegic homolog 2-like)
- TOP2B (topoisomerase (DNA) II beta)
- ZCCHC24 (zinc finger CCHC-type containing 24)
- IFT122 (intraflagellar transport 122)
- RAB33B (RAB33B, member RAS oncogene family)
- ATP5G1 (ATP synthase, H+ transporting, mitochondrial Fo complex subunit C1 (subunit 9))
- PENK (proenkephalin)
- KIAA0232 (KIAA0232)
- CLIC4 (chloride intracellular channel 4)
- BAALC (brain and acute leukemia, cytoplasmic)
- XRN1 (5'-3' exoribonuclease 1)
- ALG12 (ALG12, alpha-1,6-mannosyltransferase)
- CETN4 (centrin 4)
- KLF12 (Kruppel-like factor 12)
- CLSTN1 (calsyntenin 1)
- SLITRK6 (SLIT and NTRK like family member 6)
- TBL1XR1 (transducin beta like 1X receptor 1)
- UBXN2A (UBX domain protein 2A)
- TRIM24 (tripartite motif containing 24)
- MUT (methylmalonyl-CoA mutase)
- SHKBP1 (SH3KBP1 binding protein 1)
- TRIB2 (tribbles pseudokinase 2)
- FBXO28 (F-box protein 28)
- BRD1 (bromodomain containing 1)
- HS6ST2 (heparan sulfate 6-O-sulfotransferase 2)
- BRWD3 (bromodomain and WD repeat domain containing 3)
- PRELID3B (PRELI domain containing 3B)
- PRIM2 (primase (DNA) subunit 2)
- CADPS (calcium dependent secretion activator)
- TXLNG (taxilin gamma)
- KMT2C (lysine methyltransferase 2C)
- NR2F1 (nuclear receptor subfamily 2 group F member 1)
- NCSTN (nicastrin)
- ZFR2 (zinc finger RNA binding protein 2)
- PTGS2 (prostaglandin-endoperoxide synthase 2)
- ANKLE2 (ankyrin repeat and LEM domain containing 2)
- ABCC9 (ATP binding cassette subfamily C member 9)
- KIF1B (kinesin family member 1B)
- HN1 (hematological and neurological expressed 1)
- LOC101748113 (zinc finger matrin-type protein 1-like)
- BCL10 (BCL10 immune signaling adaptor)
- DUSP1 (dual specificity phosphatase 1)

Predicted targets, score 90 to 100 (13):
AK2, AKAP1, ARAP2, CDH18, ESRP1, GRK7, IRF2BPL, LOC101750112, PSMD3, RBM3, STAG2, TBC1D2B, XKR6

Transcript models since retired from RefSeq, score 80 or more (28):
XM_003642123, XM_001233369, XM_015281229, XM_015285937, XM_015281228, XM_015291576, XM_015291593, XM_015291583, XM_015291564, XM_015291572, XM_015281226, XM_015285818, XM_015289467, XM_015284975, XM_015281224, XM_015281227, XM_015281222, XM_015282061, XM_015284974, XM_015275439, XM_015281223, XM_015289468, XM_015294874, XM_015291577, XM_015281230,
XM_015284671, XM_015285936, XM_015289465
